Life stage: gastrulating embryo Ce
Species: Caenorhabditis elegans
Database: WormBase development annotations
Description: 100-290min after first cleavage at 20 Centigrade. Proliferate from 28 cells to 421  cells. Referring to the whole period of gastrulation.
Identifier: WBls:0000010
Parent terms: is a occurrent; is a C. elegans life stage occurring during gastrulation; part of proliferating embryo Ce
Child terms with annotated genes: 51-cell embryo Ce (3); 88-cell embryo Ce (1); 101 min post first-cleavage Ce (5); 102 min post first-cleavage Ce (5); 103 min post first-cleavage Ce (6); 104 min post first-cleavage Ce (8); 105 min post first-cleavage Ce (12); 106 min post first-cleavage Ce (13); 107 min post first-cleavage Ce (16); 108 min post first-cleavage Ce (16); 109 min post first-cleavage Ce (18); 110 min post first-cleavage Ce (19); 111 min post first-cleavage Ce (21); 112 min post first-cleavage Ce (22); 113 min post first-cleavage Ce (22); 114 min post first-cleavage Ce (25); 115 min post first-cleavage Ce (26); 116 min post first-cleavage Ce (27); 117 min post first-cleavage Ce (28); 118 min post first-cleavage Ce (31); 119 min post first-cleavage Ce (31); 120 min post first-cleavage Ce (32); 121 min post first-cleavage Ce (35); 122 min post first-cleavage Ce (36); 123 min post first-cleavage Ce (37); 124 min post first-cleavage Ce (38); 125 min post first-cleavage Ce (39); 126 min post first-cleavage Ce (40); 127 min post first-cleavage Ce (43); 128 min post first-cleavage Ce (46); 129 min post first-cleavage Ce (46); 130 min post first-cleavage Ce (49); 131 min post first-cleavage Ce (51); 132 min post first-cleavage Ce (52); 133 min post first-cleavage Ce (54); 134 min post first-cleavage Ce (56); 135 min post first-cleavage Ce (57); 136 min post first-cleavage Ce (58); 137 min post first-cleavage Ce (62); 138 min post first-cleavage Ce (63); 139 min post first-cleavage Ce (65); 140 min post first-cleavage Ce (68); 141 min post first-cleavage Ce (70); 142 min post first-cleavage Ce (75); 143 min post first-cleavage Ce (79); 144 min post first-cleavage Ce (82); 145 min post first-cleavage Ce (84); 146 min post first-cleavage Ce (84); 147 min post first-cleavage Ce (85); 148 min post first-cleavage Ce (86); 149 min post first-cleavage Ce (88); 150 min post first-cleavage Ce (88); 151 min post first-cleavage Ce (86); 152 min post first-cleavage Ce (89); 153 min post first-cleavage Ce (92); 154 min post first-cleavage Ce (95); 155 min post first-cleavage Ce (97); 156 min post first-cleavage Ce (97); 157 min post first-cleavage Ce (97); 158 min post first-cleavage Ce (99)

Genes expressed at this stage (164):
- unc-73: WBPaper00003027
- sel-10: WBPaper00033469
- daao-1: WBPaper00040844
- fli-1: WBPaper00030927
- end-1: WBPaper00002939
- eff-1: WBPaper00005122
- lgg-2: WBPaper00036347
- sdc-3: WBPaper00002743
- epi-1: WBPaper00006014
- ari-1.1: WBPaper00027075
- tol-1: WBPaper00004692
- dhp-2: WBPaper00004552
- cbp-1: WBPaper00003050
- let-526: WBPaper00040473
- lam-3: WBPaper00006014
- sup-26: WBPaper00037660
- ddr-2: WBPaper00041722
- ceh-14: WBPaper00042307
- glo-1: WBPaper00035290
- pyr-1: WBPaper00031153
- snx-1: WBPaper00035888
- dlg-1: WBPaper00051293
- par-6: WBPaper00003385
- gstk-1: WBPaper00035091
- pes-7: WBPaper00059357
- ceh-43: WBPaper00004947
- pxn-2 (Peroxidasin homolog pxn-2): WBPaper00037647
- egl-18: WBPaper00004833
- lsy-2: WBPaper00027031
- ahr-1: WBPaper00013450
- ceh-36: WBPaper00046864
- mex-1: WBPaper00002661
- lin-12: WBPaper00002635
- agr-1: WBPaper00030960
- nos-2: WBPaper00003762
- gon-14: WBPaper00026963
- ceh-2: WBPaper00005973
- nhr-2: WBPaper00002044
- his-60: WBPaper00005281
- ceh-17 (Homeobox protein ceh-17): WBPaper00004283
- lir-2: WBPaper00003532
- tlp-1 (Zinc finger protein tlp-1): WBPaper00005188
- unc-108: WBPaper00031498
- mir-54: WBPaper00032927
- nlp-11: WBPaper00004975
- efn-4: WBPaper00005631
- tra-4: WBPaper00028554
- swsn-2.2: WBPaper00042069
- mab-5: WBPaper00001639
- nrde-3: WBPaper00067134
- smd-1: WBPaper00024333
- gon-1: WBPaper00048391
- unc-84: WBPaper00005172
- pgrn-1: WBPaper00038205
- his-71: WBPaper00054191
- smp-1: WBPaper00005258
- hrg-1: WBPaper00037674
- mab-21: WBPaper00004801
- ham-3: WBPaper00042069
- mnp-1: WBPaper00050854
- skr-1: WBPaper00005128
- ing-3: WBPaper00032356
- mbk-1: WBPaper00005756
- lin-23: WBPaper00006497
- hrpr-1: WBPaper00024309
- lag-2: WBPaper00002635
- kal-1: WBPaper00005138; WBPaper00005236
- ham-1: WBPaper00002607
- unc-40: WBPaper00002571
- sli-1: WBPaper00041856
- coh-1: WBPaper00005937
- gadr-1: WBPaper00038341
- let-765: WBPaper00036029
- mrck-1: WBPaper00049907
- such-1: WBPaper00037671
- tbx-8 (T-box transcription factor tbx-8): WBPaper00006477
- vem-1: WBPaper00024484
- mec-8: WBPaper00005568
- odc-1: WBPaper00024333
- sax-3: WBPaper00002997
- fkh-5: WBPaper00005730
- sup-35: WBPaper00033464
- pha-1: WBPaper00024215
- cye-1 (G1/S-specific cyclin-E): WBPaper00005708
- fkh-4: WBPaper00005730
- gld-2: WBPaper00005437
- hil-1: WBPaper00005366
- flh-1: WBPaper00032187
- skn-1: WBPaper00006024
- adr-1: WBPaper00005596
- nhr-25: WBPaper00024419
- csb-1 (DNA repair and recombination protein RAD54-like): WBPaper00005346
- cwn-2: WBPaper00054820
- gld-3: WBPaper00005566
- gfi-3: WBPaper00037671
- dna-2: WBPaper00005745
- ceh-39: WBPaper00030931
- metl-13: WBPaper00024333
- arf-6: WBPaper00024631
- slr-2: WBPaper00031832
- pal-1: WBPaper00002573
- par-1: WBPaper00002189
- pbrm-1 (Bromo domain-containing protein;HMG box domain-containing protein): WBPaper00040473
- cam-1: WBPaper00003653
- phf-5: WBPaper00005466
- nop-1: WBPaper00005281
- par-2: WBPaper00002581
- arf-1: WBPaper00024631
- ptp-3 (Tyrosine-protein phosphatase Lar-like;protein-tyrosine-phosphatase): WBPaper00005259
- xol-1: WBPaper00002107
- pst-2: WBPaper00035477
- ret-1: WBPaper00005282
- rtfo-1: WBPaper00045133
- ceh-16: WBPaper00024903
- cep-1 (Transcription factor cep-1): WBPaper00004919
- unc-75: WBPaper00006029
- dhp-1: WBPaper00004552
- flh-2: WBPaper00032187
- fmi-1: WBPaper00037648
- cdk-8: WBPaper00042082
- smo-1: WBPaper00024467
- cic-1: WBPaper00042082
- xnp-1: WBPaper00024322
- unc-130: WBPaper00004379
- vab-15: WBPaper00004685
- arf-5: WBPaper00024631
- tbx-9: WBPaper00006477
- ceh-13: WBPaper00005094; WBPaper00048777
- plr-1: WBPaper00046126
- cec-1 (Chromo domain-containing protein cec-1): WBPaper00002566
- unc-32: WBPaper00002318; WBPaper00004601
- hda-1: WBPaper00043890
- lev-11 (Levamisole resistant protein 11;Tropomyosin;Tropomyosin isoforms a/b/d/f;Tropomyosin isoforms c/e): WBPaper00004944
- pen-2: WBPaper00005374
- cdh-4: WBPaper00031584
- dsh-2: WBPaper00026633
- ina-1: WBPaper00002850
- mir-55 (ncRNA): WBPaper00032927
- cdc-42: WBPaper00059357
- rncs-1: WBPaper00032126
- tbx-2: WBPaper00027631; WBPaper00028546
- swan-1: WBPaper00028497
- unc-62: WBPaper00005629
- fkh-3: WBPaper00005730; WBPaper00029055
- glp-1: WBPaper00001941
- pam-1: WBPaper00006165
- mir-56 (ncRNA): WBPaper00032927
- vab-3: WBPaper00031561
- nos-1: WBPaper00003762
- vab-2: WBPaper00003843
- unc-3: WBPaper00046563
- ced-10: WBPaper00029000
- pes-10: WBPaper00002044
- unc-120: WBPaper00028867
- ulp-2: WBPaper00048594
- set-13: WBPaper00064543
- srp-2: WBPaper00006476
- div-1: WBPaper00054520
- cki-2: WBPaper00006027
- cul-1: WBPaper00002044
- cnp-3: WBPaper00031862
- ceh-32: WBPaper00004825
- lnp-1: WBPaper00031526
- elt-6: WBPaper00004833

Genes expressed at this stage: WBPaper00001497 (4):
hsp-16.1, hsp-16.2, hsp-16.41, hsp-16.48

Genes expressed at this stage: WBPaper00029055 (4):
zip-7, ceh-51, dxbp-1, lsy-27

Further genes annotated to more specific terms (104):
tps-2, mep-1, lin-26, mnm-2, ZK185.1, nhr-69, hnd-1, dhhc-10, ref-1, C25D7.10, dpl-1, sea-1, tbx-35, attf-2, sdz-28, end-3, R144.3, nhr-57, dpy-31, dmd-4, pes-1, ama-1, elt-7, attf-4, swsn-7,
vab-7, isw-1, dve-1, nhr-68, madf-10, F38C2.7, ceh-6, hlh-3, hlh-16, lin-39, pgp-3, ceh-41, hsp-3, his-72, ttx-3, cwn-1, hlh-1, irx-1, elt-2, ceh-27, lgmn-1, nhr-171, ref-2, aptf-4, T22C8.3,
myrf-2, sdc-2, eor-1, tbx-37, alr-1, tbx-11, cdc-5L, pros-1, sma-9, skr-8, rad-54.L2, egl-27, lin-32, egl-5, B0310.2, pgp-2, F21D5.9, rbm-26, mml-1, sup-37, saeg-2, hmg-11, nfyb-1, dsl-1, hmg-1.2,
F16B12.6, med-2, lin-13, lin-1, nob-1, mir-61, elt-1, pha-4, zip-8, nhr-49, nhr-67, nhr-79, pax-3, sdz-38, mel-28, zip-9, dpy-22, hlh-26, die-1, mir-57, C50F7.5, ceh-21, moe-3, lin-11, nhr-23,
ges-1, cnd-1, tbx-38, eef-1A.1
